Relations of Homo sapiens CHCHD10 in curated interaction databases, through Pathway Commons

CHCHD10 interacts with ATP5F1C (BioGRID) [PMID 27499296]; ATP5MK (BioGRID) [PMID 27499296]; ATP5PB (BioGRID) [PMID 27499296]; ATP5PD (BioGRID) [PMID 27499296]; ATP5PO (BioGRID) [PMID 27499296]; ATP8B2 (IntAct/BioGRID) [PMID 28514442, 33961781]; BAG1 (IntAct/BioGRID) [PMID 28514442, 33961781]; BNC2 (IntAct/BioGRID) [PMID 28514442, 33961781]; C1QBP (IntAct/BioGRID) [PMID 27499296, 28514442, 33961781]; CACTIN (IntAct/BioGRID) [PMID 28514442, 33961781]; CARNMT1 (IntAct/BioGRID) [PMID 28514442, 33961781]; CENPV (BioGRID) [PMID 33961781]; CFTR (IntAct) [PMID 35156780]; CHCHD2 (IntAct/BioGRID) [PMID 27499296, 30084972, 30496485, 30530185]; CHCHD2P9 (IntAct) [PMID 28514442]; CHCHD3 (IntAct) [PMID 26666268]; CHCHD4 (BioGRID) [PMID 27499296]; CHCHD6 (IntAct) [PMID 26666268]; CHTOP (IntAct/BioGRID) [PMID 28514442, 33961781]; CLPB (BioGRID) [PMID 27499296]; CLPX (IntAct/BioGRID) [PMID 27499296, 28514442, 33961781]; CMAS (IntAct/BioGRID) [PMID 28514442, 33961781]; COA3 (BioGRID) [PMID 27499296]; COX5A (BioGRID) [PMID 27499296]; COX6A1 (BioGRID) [PMID 27499296].
CHCHD10 interacts with COX6C (BioGRID) [PMID 27499296]; COX7A2 (BioGRID) [PMID 27499296]; CYB5R3 (BioGRID) [PMID 27499296]; DHX8 (IntAct/BioGRID) [PMID 28514442, 33961781]; ECH1 (BioGRID) [PMID 27499296]; EFHD1 (BioGRID) [PMID 27499296]; FAF1 (IntAct/BioGRID) [PMID 28514442, 33961781]; FIZ1 (IntAct/BioGRID) [PMID 28514442, 33961781]; GHITM (BioGRID) [PMID 27499296]; GLRX5 (BioGRID) [PMID 27499296]; IMMT (IntAct/BioGRID) [PMID 26666268, 27499296]; KLF13 (IntAct/BioGRID) [PMID 28514442, 33961781]; LSM14B (IntAct/BioGRID) [PMID 28514442]; LUC7L (IntAct/BioGRID) [PMID 28514442, 33961781]; MCCC1 (BioGRID) [PMID 27499296]; MRPL23 (BioGRID) [PMID 27499296]; MTCH2 (BioGRID) [PMID 27499296]; NDUFA5 (BioGRID) [PMID 27499296]; NDUFA8 (BioGRID) [PMID 27499296]; NDUFS3 (BioGRID) [PMID 27499296]; OXA1L (BioGRID) [PMID 27499296]; PHF10 (IntAct/BioGRID) [PMID 28514442, 33961781]; PITRM1 (BioGRID) [PMID 27499296]; POLDIP2 (BioGRID) [PMID 27499296]; PRRC2A (IntAct/BioGRID) [PMID 28514442, 33961781].
CHCHD10 interacts with PRRC2C (IntAct/BioGRID) [PMID 28514442]; RBM23 (IntAct/BioGRID) [PMID 28514442, 33961781]; RBM26 (IntAct/BioGRID) [PMID 28514442, 33961781]; RBM27 (IntAct/BioGRID) [PMID 28514442, 33961781]; RNASEH1 (BioGRID) [PMID 27499296]; RNF123 (BioGRID) [PMID 29676528]; RRP12 (IntAct/BioGRID) [PMID 28514442]; SFXN1 (BioGRID) [PMID 27499296]; SLC16A1 (BioGRID) [PMID 27499296]; SLC25A1 (BioGRID) [PMID 27499296]; SLC25A6 (BioGRID) [PMID 27499296]; SMPX (BioGRID) [PMID 28514442, 33961781]; SREK1 (IntAct/BioGRID) [PMID 28514442]; STARD7 (BioGRID) [PMID 27499296]; STOML2 (BioGRID) [PMID 27499296]; THRAP3 (IntAct/BioGRID) [PMID 28514442, 33961781]; TIMM44 (BioGRID) [PMID 27499296]; TIMM50 (BioGRID) [PMID 27499296]; TRPM3 (IntAct/BioGRID) [PMID 28514442, 33961781]; U2AF2 (IntAct/BioGRID) [PMID 28514442]; YBX1 (BioGRID) [PMID 33961781]; YME1L1 (BioGRID) [PMID 27499296]; ZFP91 (IntAct/BioGRID) [PMID 28514442, 33961781]; ZNF444 (IntAct/BioGRID) [PMID 28514442, 33961781]; ZNF579 (IntAct/BioGRID) [PMID 28514442, 33961781].
CHCHD10 interacts with ZNF593 (IntAct/BioGRID) [PMID 28514442].